# Kidney_CT1_Connecting Tubule Cell

Organism: Homo sapiens
Source: Harmonizome dataset HuBMAP ASCT+B Augmented with RNA-seq Coexpression
Set type: cell type
Association: gene-cell type associations from curated genetic association studies
Measurement: association by various assays and literature curation

Genes (8):
SLC8A1, TRPV5, SCNN1G, SCN2A, GATA3, CDH1, HSD11B2, CALB1
